regulation of endothelial cell differentiation
Canis lupus familiaris, Gene Ontology annotations

Any process that modulates the frequency, rate or extent of endothelial cell differentiation.

Identifier: GO:0045601
Parent terms: is a regulation of epithelial cell differentiation
Regulates: regulates endothelial cell differentiation
Child terms with annotated genes: negative regulation of endothelial cell differentiation (6); positive regulation of endothelial cell differentiation (6); regulation of blood vessel endothelial cell differentiation (1); regulation of endothelial cell development (11)
Aspect: biological process
Evidence codes: IBA biological aspect of ancestor; IEA electronic annotation

Genes annotated directly (1):
- APOLD1 (apolipoprotein L domain containing 1): involved in, IBA; IEA

Further genes annotated to more specific terms (21):
S1PR3 S1PR2 RHOB BMP4 TMEM100 VEZF1 IKBKB ADD1 IL1B DSG2 ATOH8 PROC ZEB1 FOXJ2 BTG1 TNF CLDN5 GDF2 JAG1 CDH5 VCL
